Set: SNRPD3
Species: Homo sapiens
Database: Harmonizome dataset Pathway Commons Protein-Protein Interactions
Description: small nuclear ribonucleoprotein D3 polypeptide 18kDa. This gene encodes a core component of the spliceosome, which is a nuclear ribonucleoprotein complex that functions in pre-mRNA splicing. Alternative splicing results in multiple transcript variants. [provided by RefSeq, Jul 2013] (NCBI Entrez Gene Database, 6634)
Link: http://www.ncbi.nlm.nih.gov/gene/6634
Set type: interacting protein
Association: protein-protein associations from low-throughput or high-throughput protein-protein interaction data
Measurement: association by data aggregation

Genes (2232):
A1CF, AAAS, AAK1, AAMP, AAR2, AARS1, ABCD3, ABCE1, ABCF1, ABCF3, ABT1, ACACA, ACADM, ACAT1, ACIN1, ACLY, ACO2, ACOT13, ACOT8, ACOT9, ACOX1, ACP1, ACTA2, ACTB, ACTBL2,
ACTC1, ACTL6A, ACTN1, ACTN4, ACTR1A, ACTR2, ACTR3, ADAMTSL4, ADAR, ADD1, ADD3, ADNP, AFDN, AFG2A, AFG2B, AGBL1, AGFG1, AGL, AGO1, AGO2, AGO3, AGRN, AHCY, AHNAK, AHSA1,
AIFM1, AIMP1, AIMP2, AIRE, AKAP1, AKAP8, AKR1C1, AKR7A2, ALB, ALDH18A1, ALDH1B1, ALDH2, ALDH3A2, ALDH9A1, ALDOA, ALDOC, ALKBH2, ALKBH5, ALYREF, AMPD1, ANAPC1, ANAPC2, ANAPC7, ANK2, ANKFY1,
ANKRD17, ANLN, ANP32A, ANP32B, ANXA1, ANXA11, ANXA2, ANXA4, ANXA7, AP1B1, AP2A1, AP2A2, AP2B1, AP2M1, AP2S1, AP3B1, APBB1IP, APEX1, API5, APOB, APOBEC3B, APOBEC3C, APTX, AQR, ARAP1,
ARCN1, ARF1, ARF4, ARF5, ARF6, ARFGEF2, ARFIP1, ARG1, ARGLU1, ARHGEF1, ARHGEF2, ARID1A, ARID3A, ARID3B, ARL2, ARPC3, ARPC4, ARRB1, ASAH1, ASCC2, ASCC3, ASF1A, ASF1B, ASNS, ASPH,
ATAD3A, ATF2, ATG16L1, ATG3, ATG4A, ATG4B, ATG7, ATIC, ATM, ATP1A1, ATP1A2, ATP2A2, ATP5F1A, ATP5F1B, ATP5F1C, ATP5F1D, ATP5ME, ATP5MG, ATP5PB, ATP5PD, ATP5PO, ATP6V1B2, ATP6V1G2, ATR, ATRX,
ATXN2L, AUH, AURKA, AURKB, AZGP1, AZI2, AZU1, BABAM1, BAG2, BAG4, BAG6, BANF1, BAZ1A, BCAP31, BCAS2, BCKDHA, BCL2L2-PABPN1, BCL7C, BCLAF1, BEND5, BID, BLM, BLVRB, BMP2K, BMS1,
BOLA2, BRD2, BRD4, BRD7, BRD8, BRIX1, BROX, BTAF1, BUB1, BUB1B, BUB3, BUD23, BYSL, BZW1, BZW2, C18orf32, C19orf53, C1QBP, C8orf33, C9orf78, CACYBP, CAD, CALCOCO2, CALD1, CALML5,
CALR, CAMK1D, CAMK2D, CAMK2G, CAMKK2, CAMSAP3, CAND1, CANX, CAP1, CAPG, CAPN1, CAPNS1, CAPRIN1, CAPZA1, CAPZB, CARD10, CARM1, CASC3, CASP8, CAT, CAVIN1, CAVIN3, CBL, CBR3, CBS,
CBX3, CCAR1, CCDC12, CCDC124, CCDC59, CCDC86, CCDC88C, CCDC9, CCDC97, CCNB1, CCNT1, CCT2, CCT3, CCT4, CCT5, CCT6A, CCT7, CCT8, CD2AP, CD2BP2, CD81, CDC16, CDC20, CDC23, CDC27,
CDC40, CDC42, CDC5L, CDC73, CDK1, CDK12, CDK2AP1, CDK3, CDK4, CDK9, CDKN2AIP, CDSN, CELF1, CELF2, CENPV, CEP250, CEP76, CFL1, CHCHD1, CHCHD3, CHD1L, CHD3, CHD4, CHD6, CHD7,
CHD8, CHEK1, CHERP, CHLSN, CHMP2A, CHMP4B, CHTF18, CHTOP, CIRBP, CIZ1, CKAP4, CKAP5, CKB, CLASP1, CLIC1, CLIC2, CLIC5, CLINT1, CLNS1A, CLP1, CLPB, CLTA, CLTB, CLTC, CLTCL1,
CMAS, CMSS1, CNBP, CNN2, CNN3, CNOT1, CNOT10, CNOT12, CNOT3, CNP, COA6, COBLL1, COIL, COL17A1, COL8A1, COLGALT1, COMT, COPA, COPB1, COPB2, COPE, COPG1, COPG2, COPS3, COPS5,
COPS6, CORO1B, CORO1C, COXFA4, CPAP, CPNE1, CPNE3, CPSF1, CPSF2, CPSF3, CPSF4, CPSF6, CPSF7, CPT1A, CRKL, CRNKL1, CRTAP, CRY1, CRYBG1, CRYZ, CSDE1, CSE1L, CSK, CSNK1A1, CSNK2A1,
CSNK2A2, CSNK2B, CSTA, CSTB, CSTF1, CSTF2, CSTF3, CTCF, CTNNA1, CTNND1, CTPS1, CTSA, CTSD, CTSG, CTTN, CUL1, CUL2, CUL3, CUL4A, CUL4B, CUL5, CUL9, CWC15, CWC22, CWF19L1,
CYCS, CYP2C8, CYP4Z2P, DAB2, DAP3, DARS1, DAZAP1, DBN1, DBR1, DCD, DCTN1, DCTN2, DCUN1D1, DDB1, DDB2, DDOST, DDR1, DDRGK1, DDX1, DDX17, DDX18, DDX19A, DDX19B, DDX20, DDX21,
DDX23, DDX24, DDX27, DDX28, DDX39A, DDX39B, DDX3X, DDX3Y, DDX41, DDX42, DDX46, DDX47, DDX5, DDX50, DDX54, DDX55, DDX56, DDX6, DECR1, DECR2, DENND3, DEPDC7, DGAT2L7P, DHCR24, DHRS2,
DHX15, DHX16, DHX30, DHX35, DHX36, DHX37, DHX38, DHX57, DHX8, DHX9, DIAPH1, DIAPH3, DIDO1, DIMT1, DIS3, DIS3L2, DKC1, DLAT, DLD, DLST, DMAP1, DNAAF4, DNAH1, DNAJA1, DNAJA2,
DNAJB1, DNAJC10, DNAJC13, DNAJC7, DNAJC8, DNAJC9, DNM1L, DNM2, DNMT1, DOCK1, DOCK2, DOCK5, DOCK7, DOCK8, DOK1, DOK7, DPF2, DPY30, DR1, DRAP1, DRG1, DSC1, DSC2, DSG1, DSG4,
DSP, DST, DTYMK, DUS3L, DUT, DYNC1H1, DYNC1I2, DYNC1LI1, DYNC1LI2, DYNLL1, E2F1, EAPP, EBNA1BP2, ECD, ECH1, ECPAS, ECT2, EDC4, EEA1, EED, EEF1A1, EEF1A1P5, EEF1A2, EEF1B2, EEF1D,
EEF1E1, EEF1G, EEF2, EEFSEC, EFTUD2, EGFR, EHD1, EHD4, EHHADH, EHMT1, EIF2AK2, EIF2B4, EIF2D, EIF2S1, EIF2S2, EIF2S3, EIF3A, EIF3B, EIF3C, EIF3D, EIF3E, EIF3F, EIF3G, EIF3H, EIF3I,
EIF3K, EIF3L, EIF3M, EIF4A1, EIF4A2, EIF4A3, EIF4B, EIF4E, EIF4G1, EIF4G2, EIF4G3, EIF4H, EIF5, EIF5A, EIF5A2, EIF5B, EIF6, ELAVL1, ELF2, ELP1, EMD, EMG1, EML4, ENAH, ENO1,
ENO2, EPB41, EPB41L1, EPB41L2, EPB41L3, EPDR1, EPN1, EPPK1, EPRS1, EPS15, EPS15L1, EPS8L2, ERAL1, ERCC1, ERCC6L, ERH, ERI1, ERLIN1, ERLIN2, ESF1, ESRP2, ESYT1, ESYT2, ETF1, ETV6,
EWSR1, EXOC1, EXOC2, EXOC3, EXOC4, EXOC5, EXOC7, EXOSC1, EXOSC10, EXOSC2, EXOSC3, EXOSC4, EXOSC5, EXOSC6, EXOSC7, EXOSC9, EZH2, EZR, F7, F8, FAF1, FAM120A, FAM91A1, FANCD2, FANCI,
FAR1, FARP1, FARSB, FASN, FASTKD2, FAU, FBL, FBXO22, FCF1, FDFT1, FEN1, FER, FERMT1, FERMT3, FGFBP1, FHOD1, FIP1L1, FKBP4, FLCN, FLG, FLG2, FLII, FLNA, FLNB, FLNC,
FLOT1, FLOT2, FMR1, FN1, FNIP1, FOXK1, FOXK2, FSCN1, FTO, FTSJ3, FUBP1, FUBP3, FUS, FXR1, FYCO1, FYTTD1, G3BP1, G3BP2, G6PD, GABARAP, GABARAPL1, GABARAPL2, GAK, GALE, GANAB,
GAPDH, GAR1, GARS1, GART, GATAD2A, GATAD2B, GCN1, GDI2, GEMIN2, GEMIN4, GEMIN5, GEMIN6, GEMIN7, GFAP, GGH, GLA, GLO1, GLRX3, GLUD1, GM2A, GMDS, GMPPA, GMPS, GNA14, GNAI3,
GNAS, GNB3, GNL2, GNL3, GOLGA2, GOLGA7, GOLGB1, GP1BB, GPATCH11, GPATCH4, GPC4, GPC6, GPI, GPKOW, GPRC5A, GPS2, GRB2, GRB7, GRPEL1, GRSF1, GRWD1, GSDME, GSK3A, GSK3B, GSN,
GSPT1, GSTK1, GSTO1, GSTP1, GTF2B, GTF2E1, GTF2E2, GTF2I, GTF3C1, GTF3C2, GTF3C3, GTF3C4, GTF3C5, GTPBP1, GTPBP10, GTPBP4, GUCY2F, GUF1, GULP1, GYG1, GYS1, H1-0, H1-1, H1-10, H1-2,
H1-3, H1-4, H1-5, H2AC1, H2AC12, H2AC13, H2AC14, H2AC19, H2AC20, H2AC25, H2AC4, H2AC6, H2AC7, H2AJ, H2AZ2, H2BC11, H2BC12, H2BC12L, H2BC13, H2BC14, H2BC15, H2BC17, H2BC18, H2BC21, H2BC26,
H2BC3, H2BC5, H2BC7, H2BC9, H3-3A, H3-4, H4C6, HACD3, HADHA, HADHB, HARS1, HARS2, HAT1, HAUS7, HBA2, HBE1, HBG1, HBG2, HBS1L, HDAC1, HDAC2, HDAC6, HDLBP, HEBP1, HELLS,
HERC2, HEXIM1, HEXIM2, HIC2, HIP1, HIP1R, HIRA, HK2, HKDC1, HLA-B, HLTF, HMGA1, HMGA2, HMGB1, HMGB2, HMGB3, HNF4A, HNRNPA0, HNRNPA1, HNRNPA2B1, HNRNPA3, HNRNPAB, HNRNPC, HNRNPCL1, HNRNPD,
HNRNPDL, HNRNPF, HNRNPH1, HNRNPH2, HNRNPH3, HNRNPK, HNRNPL, HNRNPLL, HNRNPM, HNRNPR, HNRNPU, HNRNPUL1, HNRNPUL2, HOMER1, HOMER3, HP1BP3, HPRT1, HPSE, HRNR, HS2ST1, HSD17B10, HSD17B4, HSDL2, HSP90AA1, HSP90AA2P,
HSP90AB1, HSP90AB2P, HSP90B1, HSPA12A, HSPA1B, HSPA1L, HSPA4, HSPA4L, HSPA5, HSPA6, HSPA7, HSPA8, HSPA9, HSPB1, HSPD1, HSPE1, HSPG2, HSPH1, HTATSF1, HUWE1, HYOU1, IARS1, ICAM1, IDI1, IDS,
IFI16, IFIT1, IFIT1B, IFIT2, IFIT3, IGF2BP1, IGF2BP2, IGF2BP3, IGF2R, IGHG1, IGHG2, IGHM, IGKV1-5, IGSF8, IK, IKBKE, IL12RB1, IL7R, ILF2, ILF3, ILK, IMMT, IMP3, IMPDH2, INPPL1,
INTS1, INTS12, INTS13, INTS3, INTS6, INTS8, IPO4, IPO5, IPO7, IPO9, IQCB1, IQGAP1, IQGAP2, IQSEC1, IRGQ, IRS4, ISG20L2, IST1, ISY1, ITGA4, ITGA5, ITGAV, ITGB1, ITGB4, ITPK1,
ITSN2, JUP, KANK2, KANSL1, KARS1, KBTBD6, KCNH2, KCTD12, KDM1A, KEAP1, KHDRBS1, KHSRP, KIDINS220, KIF11, KIF21A, KIF27, KIF2A, KIF2C, KIF4A, KIFBP, KIFC1, KLB, KLHL12, KMT2D, KNL1,
KPNA1, KPNA2, KPNA6, KPNB1, KRT1, KRT10, KRT13, KRT14, KRT15, KRT16, KRT17, KRT18, KRT19, KRT2, KRT24, KRT27, KRT3, KRT31, KRT33B, KRT35, KRT4, KRT5, KRT6A, KRT6B, KRT6C,
KRT7, KRT71, KRT73, KRT75, KRT76, KRT77, KRT78, KRT8, KRT80, KRT82, KRT85, KRT9, KTI12, KTN1, KYAT3, LAD1, LAMA5, LAMB2, LANCL1, LARP1, LARP1B, LARP4, LARP4B, LARP7, LARS1,
LAS1L, LASP1, LCP1, LDHA, LDHB, LDLRAP1, LENG9, LETM2, LGALS1, LGALS3BP, LGALS7B, LGMN, LIG3, LIMA1, LIMS1, LIN28B, LIN7A, LIN7C, LLGL1, LMNA, LMNB1, LMO7, LONP1, LRBA, LRPPRC,
LRRC1, LRRC15, LRRC40, LRRC47, LRRC59, LRWD1, LSG1, LSM1, LSM10, LSM12, LSM14A, LSM14B, LSM2, LSM3, LSM4, LSM6, LSM7, LTV1, LUC7L, LUC7L2, LUC7L3, LYAR, LYPLA2, LYZ, MACF1,
MACROH2A1, MAD1L1, MAGED2, MAGEE2, MAGOH, MAGOHB, MAGT1, MAP1A, MAP1B, MAP1LC3A, MAP1LC3B, MAP1S, MAP2K2, MAP2K3, MAP2K4, MAP2K7, MAP3K11, MAP4, MAP4K4, MAP7, MAP7D1, MAPK1, MAPK14, MAPK8, MAPRE1,
MARCKS, MARCKSL1, MARK1, MARK2, MARK3, MARK4, MARS1, MAT2A, MATR3, MAX, MBD3, MBNL1, MCCC1, MCCC2, MCM2, MCM3, MCM4, MCM5, MCM6, MCM7, MDH2, MDM2, MDN1, ME2, MED1,
MED12, MED12L, MED16, MED4, MELK, MEMO1, MEPCE, MET, METTL1, METTL13, METTL16, METTL17, MGME1, MICU1, MICU2, MIF, MLEC, MLH1, MLKL, MMP2, MNDA, MOGS, MORF4L1, MORF4L2, MOV10,
MPG, MPHOSPH10, MPO, MPP1, MPP2, MRE11, MRM1, MRPL11, MRPL12, MRPL13, MRPL15, MRPL16, MRPL18, MRPL19, MRPL22, MRPL40, MRPL41, MRPL43, MRPL48, MRPL9, MRPS11, MRPS12, MRPS14, MRPS15, MRPS16,
MRPS17, MRPS18B, MRPS18C, MRPS2, MRPS22, MRPS23, MRPS26, MRPS27, MRPS28, MRPS31, MRPS34, MRPS35, MRPS6, MRPS7, MRPS9, MRTO4, MSH2, MSH3, MSH6, MSI2, MSN, MTA2, MTA3, MTAP, MTDH,
MTFMT, MTHFD1, MTHFD1L, MTPN, MTREX, MVP, MYBBP1A, MYC, MYCBP2, MYH10, MYH9, MYL12B, MYL4, MYL6, MYO15B, MYO18A, MYO1B, NAA15, NAA38, NACA, NACC1, NAP1L1, NAP1L4, NAPA, NAPG,
NARS1, NARS2, NASP, NAT10, NBN, NBR1, NCAPD2, NCAPD3, NCAPG, NCAPH, NCBP1, NCDN, NCOA5, NCOA7, NCOR1, NCOR2, NDC80, NDUFA2, NDUFA5, NDUFA9, NDUFS1, NDUFS3, NDUFV2, NECAP2, NECTIN4,
NEDD4, NEK1, NEK9, NELFA, NELFB, NELFCD, NELFE, NF1, NFATC2IP, NFIC, NFKB1, NFKB2, NHP2, NIBAN2, NIF3L1, NIP7, NIPBL, NIPSNAP1, NIPSNAP2, NISCH, NKRF, NME1, NME2, NME4, NMT1,
NOA1, NOB1, NOC2L, NOC3L, NOC4L, NOLC1, NOM1, NONO, NOP10, NOP14, NOP16, NOP2, NOP53, NOP56, NOP58, NOP9, NOS2, NPLOC4, NPM1, NQO1, NQO2, NR1I3, NR2C2, NR2F2, NR2F6,
NRG1, NSF, NSMAF, NSUN2, NSUN4, NSUN5, NTPCR, NUAK1, NUCLEOLIN, NUDC, NUDT1, NUDT16L1, NUDT21, NUF2, NUFIP1, NUMA1, NUP107, NUP133, NUP153, NUP155, NUP160, NUP188, NUP205, NUP210, NUP214,
NUP35, NUP37, NUP42, NUP43, NUP50, NUP54, NUP58, NUP62, NUP85, NUP88, NUP93, NUP98, NUSAP1, NXF1, OAT, OLA1, ORC2, ORC3, OXSR1, P3H1, P4HB, PA2G4, PABPC1, PABPC4, PABPN1,
PACS1, PAFAH1B2, PAFAH1B3, PAICS, PAIP2, PAK1, PAK4, PAN2, PARN, PARP1, PARP4, PARVA, PARVB, PATL1, PAXBP1, PAXIP1, PBRM1, PBXIP1, PC, PCBD1, PCBP1, PCBP2, PCCA, PCCB, PCF11,
PCM1, PCMT1, PCNA, PCNT, PDAP1, PDCD10, PDCD5, PDCD6, PDCD6IP, PDCD7, PDF, PDHA1, PDHB, PDIA3, PDIA4, PDIA6, PDLIM5, PDLIM7, PDPK1, PDXK, PEBP1, PECR, PEF1, PEG10, PEG3,
PELO, PELP1, PES1, PFKL, PFKM, PFKP, PFN1, PFN2, PGAM2, PGAM5, PGD, PGK1, PHACTR4, PHB1, PHB2, PHF5A, PHGDH, PI4KA, PICALM, PIGK, PIK3CA, PIK3CB, PIK3R1, PIK3R2, PIK3R3,
PIK3R4, PIM1, PIN1, PIN4, PINX1, PIP, PIP4K2A, PKM, PKN1, PKN2, PKP1, PKP3, PLCD3, PLEC, PLK1, PLOD1, PLOD3, PLRG1, PLS3, PNKP, PNN, PNO1, PNP, PNPLA6, POF1B,
POFUT2, POGZ, POLB, POLD1, POLDIP3, POLE, POLG, POLR1A, POLR1C, POLR1G, POLR2A, POLR2B, POLR2C, POLR2D, POLR2E, POLR2H, POLR2I, POLR3A, POLR3B, POLR3C, POLR3D, POLR3E, POLR3F, POLRMT, POM121,
POP1, POP4, POP5, POU2F1, PPA1, PPFIA1, PPIA, PPID, PPIE, PPIG, PPIH, PPIL1, PPL, PPM1D, PPP1CA, PPP1CC, PPP1R10, PPP2CA, PPP2R1A, PPP2R1B, PPP2R2B, PPP3CB, PRCC, PRDX1, PRDX2,
PRDX3, PRDX4, PRDX6, PRH2, PRKAA1, PRKAA2, PRKAB1, PRKAB2, PRKACA, PRKAG1, PRKAG2, PRKAR2A, PRKCA, PRKCB, PRKCD, PRKCI, PRKCSH, PRKCZ, PRKDC, PRKRA, PRMT1, PRMT5, PRP4K, PRPF19, PRPF3,
PRPF31, PRPF38B, PRPF39, PRPF4, PRPF40A, PRPF6, PRPF8, PRPH, PRPS2, PRRC2A, PRRC2C, PSIP1, PSMA1, PSMA2, PSMA3, PSMA4, PSMA5, PSMA6, PSMA7, PSMB1, PSMB2, PSMB3, PSMB4, PSMB5, PSMB6,
PSMC1, PSMC2, PSMC3, PSMC4, PSMC5, PSMC6, PSMD1, PSMD11, PSMD12, PSMD13, PSMD2, PSMD3, PSMD4, PSMD9, PSME3, PSMG1, PSMG2, PSPC1, PSTPIP2, PTBP1, PTBP2, PTBP3, PTCD3, PTGES3, PTK2B,
PTPN11, PTPN23, PTRH2, PUF60, PUM1, PUM2, PUM3, PURA, PUS1, PUS7, PWP1, PYCR1, PYCR3, PYGL, PYM1, QARS, QKI, QPCT, RAB10, RAB11B, RAB11FIP5, RAB15, RAB1A, RAB33B, RAB35,
RAB39A, RAB3GAP2, RAB5C, RAB7A, RAC1, RAC2, RACGAP1, RACK1, RAD18, RAD21, RAD50, RAE1, RALY, RAMAC, RAN, RANBP1, RANBP2, RANBP6, RANBP9, RANGAP1, RAP1B, RAP2B, RARS1, RARS2, RASAL3,
RASSF1, RASSF5, RAVER1, RBBP4, RBBP5, RBBP6, RBBP7, RBL1, RBM10, RBM12, RBM12B, RBM14, RBM15, RBM15B, RBM17, RBM19, RBM22, RBM26, RBM27, RBM28, RBM3, RBM34, RBM39, RBM4, RBM42,
RBM45, RBM4B, RBM7, RBM8A, RBMS1, RBMX, RBMXL2, RCBTB1, RCC1, RCC2, RCN2, RCOR1, RDX, RECQL, RELA, REPIN1, RFC1, RFC2, RFC3, RFC4, RFC5, RFX1, RFX5, RIF1, RING1,
RIOK1, RNASE3, RNASEH1, RNF130, RNF17, RNF2, RNF32-DT, RNH1, RNMT, RNPS1, RO60, ROCK2, RPA1, RPA2, RPA3, RPF2, RPL10, RPL10A, RPL10L, RPL11, RPL12, RPL13, RPL13A, RPL14, RPL15,
RPL17, RPL18, RPL18A, RPL19, RPL21, RPL22, RPL23, RPL23A, RPL24, RPL26, RPL26L1, RPL27, RPL27A, RPL28, RPL29, RPL3, RPL30, RPL31, RPL32, RPL34, RPL35, RPL35A, RPL36, RPL36A, RPL37,
RPL37A, RPL38, RPL4, RPL5, RPL6, RPL7, RPL7A, RPL7L1, RPL8, RPLP0, RPLP1, RPLP2, RPN1, RPN2, RPP30, RPP38, RPS10, RPS11, RPS12, RPS13, RPS14, RPS15, RPS15A, RPS16, RPS17,
RPS18, RPS19, RPS19BP1, RPS2, RPS20, RPS21, RPS23, RPS24, RPS25, RPS26, RPS27, RPS27L, RPS28, RPS29, RPS3, RPS3A, RPS4X, RPS4Y1, RPS4Y2, RPS5, RPS6, RPS6KA1, RPS6KA3, RPS6KA4, RPS6KA6,
RPS6KB2, RPS7, RPS8, RPS9, RPSA, RPTN, RPUSD2, RRBP1, RRP1, RRP12, RRP9, RRS1, RSL1D1, RSRC1, RSU1, RTCA, RTCB, RTRAF, RUVBL1, RUVBL2, RXRB, S100A10, S100A11, S100A16, S100A7,
S100A8, S100A9, SAAL1, SACK1H, SAFB, SAFB2, SAMHD1, SAP18, SAR1A, SAR1B, SARS1, SART1, SART3, SATB1, SCAF1, SCAF4, SCAF8, SCAP, SCRIB, SCYL2, SDAD1, SDCBP, SDHA, SDHB, SEC22B,
SEC23A, SEC23B, SEC24A, SEC24B, SEC24C, SEC31A, SEC31B, SEC61A1, SEC61B, SEH1L, SENP3, SEPTIN2, SEPTIN7, SEPTIN9, SERBP1, SERPINB12, SERPINB13, SERPINB2, SERPINB3, SERPINB4, SERPINH1, SET, SETX, SF1, SF3A1,
SF3A2, SF3A3, SF3B1, SF3B2, SF3B3, SF3B4, SF3B5, SFI1, SFN, SFPQ, SGPL1, SHC1, SHMT1, SHMT2, SHOC2, SHROOM3, SIK2, SIK3, SIN3A, SIPA1, SKIC8, SLC16A1, SLC1A3, SLC25A1, SLC25A13,
SLC25A3, SLC25A4, SLC25A5, SLC25A6, SLC27A2, SLC2A1, SLC3A2, SLIRP, SLK, SLTM, SLX9, SMAP2, SMARCA2, SMARCA4, SMARCA5, SMARCAD1, SMARCAL1, SMARCB1, SMARCC1, SMARCC2, SMARCD1, SMARCE1, SMC1A, SMC2, SMC3,
SMC4, SMCHD1, SMN2, SMNDC1, SMU1, SMURF1, SMURF2, SNAP23, SNAPC4, SND1, SNRNP200, SNRNP25, SNRNP27, SNRNP35, SNRNP40, SNRNP70, SNRPA, SNRPA1, SNRPB, SNRPB2, SNRPC, SNRPD1, SNRPD2, SNRPE, SNRPF,
SNRPG, SNRPN, SNU13, SNUPN, SNW1, SNX12, SNX2, SNX3, SON, SOX15, SPATS2L, SPEN, SPR, SPTAN1, SPTBN1, SQSTM1, SREK1, SRI, SRM, SRP14, SRP19, SRP54, SRP68, SRP72, SRP9,
SRPK1, SRPK3, SRPRA, SRPRB, SRPX, SRRM1, SRRM2, SRRT, SRSF1, SRSF10, SRSF11, SRSF12, SRSF2, SRSF3, SRSF4, SRSF5, SRSF6, SRSF7, SRSF8, SRSF9, SSB, SSBP1, SSR4, SSRP1, SSUH2,
ST13, STAB1, STAG1, STAG2, STAT3, STAT5B, STAU1, STBD1, STIP1, STK10, STK24, STK3, STK33, STK4, STMN1, STOM, STON2, STRAP, STRBP, STX4, STXBP2, STXBP3, SUB1, SUGT1, SUMO1,
SUMO2, SUPT16H, SUPT5H, SUPV3L1, SURF4, SUZ12, SYF2, SYK, SYMPK, SYNCRIP, SYNE1, TAF1, TAF12, TAF15, TAF5L, TAF9, TAGLN2, TANC2, TANK, TAOK1, TARDBP, TARS1, TARS2, TBC1D15, TBC1D2B,
TBK1, TBKBP1, TBL1XR1, TBL2, TCERG1, TCP1, TDRD5, TECR, TEFM, TENM3, TEX10, TF, TFAM, TFB2M, TFG, TFIP11, TFPI, TFRC, TGM1, TGM2, TGM3, TGS1, THAP1, THAP11, THBS1,
THOC1, THOC2, THOC6, THRAP3, THUMPD1, TIA1, TIAL1, TIMM50, TJP1, TJP2, TK1, TKT, TLN1, TLN2, TMC1, TMED10, TMED2, TMED9, TMEM109, TMEM160, TMEM214, TMOD3, TMPO, TNFAIP2, TNIK,
TNK1, TNK2, TNPO1, TNRC6B, TOE1, TOMM34, TOP1, TOP2A, TOX4, TP53, TP53BP1, TPI1, TPM3, TPR, TPX2, TRA2A, TRA2B, TRAP1, TRDMT1, TRIM21, TRIM25, TRIM28, TRIM29, TRIM41, TRIM45,
TRIM56, TRIP12, TRIP13, TRMT112, TRMT1L, TRMT2A, TRMT6, TRMT61A, TRRAP, TRUB1, TSG101, TSLIG2, TSLIG3A, TSLIG3B, TSLIG3C, TSN, TSR1, TSR2, TSSC4, TTBK2, TTC27, TTC33, TTC9C, TTK, TTLL12,
TTN, TUBA1B, TUBA1C, TUBA3C, TUBA3E, TUBA4A, TUBB, TUBB1, TUBB2A, TUBB3, TUBB4B, TUBB6, TUBG1, TUBGCP2, TUBGCP3, TUBGCP4, TUFM, TUT4, TWF1, TXN, TYMS, U2AF1, U2AF2, U2SURP, UBA5,
UBA52, UBAP2L, UBC, UBE2L3, UBE2M, UBE2N, UBE2NL, UBE2Q1, UBE2S, UBL4A, UBL5, UBN1, UBR4, UCHL5, UCK2, UFL1, UHRF1, ULK3, UMPS, UNC45A, UNC80, UPF1, UPF2, URB1, USO1,
USP10, USP15, USP24, USP39, USP48, USP7, UTP14A, UTP18, UTP23, UTP3, UTRN, VAPA, VARS1, VARS2, VASP, VCAM1, VCL, VCP, VDAC1, VDAC2, VIM, VPS26A, VPS28, VPS33A, VPS33B,
VPS35, VPS36, VPS51, VRK1, VSIG8, VTA1, VTN, WAPL, WBP2, WDFY3, WDR11, WDR18, WDR33, WDR36, WDR43, WDR45B, WDR48, WDR5, WDR6, WDR62, WDR77, WIZ, WRAP53, WRNIP1, WWOX,
XAB2, XPNPEP3, XPO1, XPO5, XPO6, XPOT, XRCC1, XRCC5, XRCC6, XRN2, YAE1, YARS1, YBEY, YBX1, YBX3, YEATS4, YES1, YLPM1, YTHDC1, YTHDC2, YTHDF1, YTHDF2, YTHDF3, YWHAB, YWHAE,
YWHAG, YWHAH, YWHAQ, YWHAZ, YY1, ZBTB1, ZBTB7C, ZC2HC1A, ZC3H11A, ZC3H13, ZC3H14, ZC3H15, ZC3H4, ZC3HAV1, ZC3HAV1L, ZC3HC1, ZCCHC3, ZCCHC8, ZFP91, ZFR, ZNF207, ZNF326, ZNF510, ZNF638, ZNF787,
ZNHIT2, ZNHIT3, ZNHIT6, ZRANB2, ZRSR2, ZW10, ZYX
